intrinsic apoptotic signaling pathway in response to hydrogen peroxide (GO:0036481)
Homo sapiens, miEAA, GO Annotations indirect mature

microRNAs (78):
- hsa-miR-6513-3p
- hsa-miR-30a-5p
- hsa-miR-30c-5p
- hsa-miR-1305
- hsa-miR-4776-3p
- hsa-miR-2053
- hsa-miR-7844-5p
- hsa-miR-6759-3p
- hsa-miR-4789-3p
- hsa-miR-1179
- hsa-miR-30b-5p
- hsa-miR-30d-5p
- hsa-miR-186-5p
- hsa-miR-4728-3p
- hsa-miR-5683
- hsa-miR-3064-3p
- hsa-miR-1277-5p
- hsa-miR-200c-3p
- hsa-miR-6740-3p
- hsa-miR-378a-5p
- hsa-miR-603
- hsa-miR-5585-3p
- hsa-miR-1245a
- hsa-miR-362-3p
- hsa-miR-4310
- hsa-miR-3133
- hsa-miR-302c-5p
- hsa-miR-203a-3p
- hsa-miR-3182
- hsa-miR-891a-3p
- hsa-miR-153-5p
- hsa-miR-4330
- hsa-miR-7151-5p
- hsa-miR-4789-5p
- hsa-miR-498-5p
- hsa-miR-586
- hsa-miR-6868-3p
- hsa-miR-6821-3p
- hsa-miR-1297
- hsa-miR-190a-3p
- hsa-miR-6734-3p
- hsa-miR-3667-3p
- hsa-miR-33a-3p
- hsa-miR-8079
- hsa-miR-640
- hsa-miR-5007-3p
- hsa-miR-5680
- hsa-miR-1324
- hsa-miR-92a-3p
- hsa-miR-1206
- hsa-miR-5001-3p
- hsa-miR-8485
- hsa-miR-4465
- hsa-miR-335-3p
- hsa-miR-338-3p
- hsa-let-7b-5p
- hsa-miR-26b-5p
- hsa-miR-628-5p
- hsa-miR-4495
- hsa-miR-181b-5p
- hsa-miR-5011-5p
- hsa-miR-6790-3p
- hsa-miR-3941
- hsa-miR-5697
- hsa-miR-4715-3p
- hsa-miR-26a-5p
- hsa-miR-7157-5p
- hsa-miR-425-5p
- hsa-miR-6892-3p
- hsa-miR-6853-3p
- hsa-miR-4652-3p
- hsa-miR-30e-5p
- hsa-miR-26b-3p
- hsa-miR-155-5p
- hsa-miR-4681
- hsa-miR-329-3p
- hsa-miR-1-3p
- hsa-miR-103a-2-5p
